# Barhl2 (BarH like homeobox 2)

Organism: Mus musculus
Source: DoRothEA, low-confidence levels D and E
Confidence scale: A (highest, curated) to E (lowest, predicted from motifs or co-expression)

Confidence E, positive mode of regulation (563):
3110001I22Rik, 4933402J07Rik, 5730480H06Rik, Aadacl3, Abcb11, Abcc9, Abhd16b, Abr, Acsl1, Actl9, Actr8, Actrt2, Adad1, Adam2, Adam28, Adam30, Adamts19, Adgrl2, Adprhl1, Aff3, Afg1l, Agxt2, AI467606, Akp3, Alkbh1,
Alpi, Alppl2, Anapc7, Ankrd42, Anxa2, Apoa4, Apof, Arhgap19, Arhgap32, Arl14epl, Arl6ip1, Armc2, Armcx5, Asap2, Asb14, Asgr1, Asxl1, Atf4, Atl3, Atoh1, Atp2a2, Atp4b, Avp, Bace1, Banf2,
Barhl1, Batf3, Baz2b, Bbox1, BC051142, Bcar3, Best3, Bhlhe22, Bkgd, Bloc1s1, Bltp3a, Bnip3l, Borcs7, Bpifa1, Bpifa5, Brms1, C1qb, Cacna1h, Cacng2, Caps2, Casp8, Cavin2, Cbs, Cby2, Ccdc70,
Ccdc83, Ccdc85c, Ccer1, Ccn3, Cdan1, Cdx2, Ceacam15, Ceacam9, Celf3, Cerkl, Cetn1, Cgrrf1, Chd3, Chlsn, Chordc1, Chsy1, Ciao3, Ciita, Cimip1, Cimip4, Cip2a, CK137956, Clrn1, Cmpk2, Cnpy1,
Col2a1, Col6a3, Colgalt2, Commd6, Coq6, Coxfa4l2, Cpn1, Cpne1, Cpsf7, Crh, Crk, Csf2ra, Csn1s1, Csn3, Cst9, Cstdc2, Cstf3, Ctbp2, Cylc1, Cylc2, D630023F18Rik, D7Ertd443e, Dao, Ddx4, Defb15,
Defb22, Defb30, Defb34, Defb36, Derl3, Dhcr24, Dhdh, Dlg3, Dmrt1, Dmrtb1, Dmrtc2, Dnaaf1, Dnajb8, Dok2, Drc1, Dym, Dynlrb1, Ect2l, Edrf1, Efcab11, Efcab12, Efcab6, Egr4, Eif3b, Eif3e,
Epb41, Epb41l3, Ermard, Ermardl2, Exd2, Exosc1, Exosc7, Exosc9, Exph5, F9, Faf2, Fam107a, Fam169a, Fam181a, Fam181b, Fastkd3, Fat4, Fbln5, Fbp2, Fbxo15, Fbxo24, Fchsd1, Fem1b, Fezf2, Fgf1,
Fkbp4, Fmr1, Fntb, Foxa1, Foxa2, Foxg1, Fras1, Frmd3, Fscb, Fshb, Fsip2, Fstl5, Fzd3, Gab3, Gabra6, Gabrb2, Gabrg2, Gad2, Garin3, Garin5b, Gart, Gas2l1, Gfra1, Gfra3, Ggt1,
Gh, Gk2, Gli3, Gng10, Gng13, Gnpda2, Gon4l, Gpc5, Gpr6, Gprasp2, Greb1, Gria2, Grm4, Gsdme, Guca1a, Hao1, Hat1, Hcrt, Hdac6, Hdgfl1, Hectd1, Hmgb1, Hmgb2, Hnrnpl, Hoxb13,
Hoxc11, Hoxc13, Hoxd13, Hpcal1, Hs2st1, Hsf1, Hsp90ab1, Htr2c, Htr5a, Ift22, Igfbp1, Igfl3, Igsf6, Il17d, Il1r2, Il3, Inka2, Irgc, Itih5, Kash5, Katnal2, Kcnc1, Kcnk10, Kcnk6, Kdg4,
Khk, Kidins220, Kif23, Kif2b, Klhl24, Kmt2e, Kri1, Krt34, Krt82, Krtap1-5, Krtap3-2, Krtap3-3, Krtap4-7, Krtap5-2, L3mbtl2, Lats1, Lce1e, Lce1g, Lcp1, Lhx1, Lhx3, Lin9, Lman1l, Lonp2, Lonrf2,
Lpo, Lpxn, Lrch1, Lrch2, Lrrc10, Lrrc61, Lrrc75a, Lrtm2, Ltbp1, Ltbp3, Mapk9, Mbl2, Mecom, Med17, Meis3, Mff, Mga, Micu1, Mipol1, Mlh3, Mrtfa, Ms4a12, Ms4a3, Mtmr10, Mtrf1l,
Mycbp, Myh14, Myl1, Myod1, N4bp2l2, Nav2, Ndrg1, Ndufv2, Neto2, Neurod1, Neurod6, Nfatc4, Nhs, Nkx2-2, Nlrp12, Nlrp9a, Nlrp9b, Nlrp9c, Nmnat2, Noct, Npepps, Nr2e1, Nras, Nrcam, Nup214,
Nup42, Nxph1, Odam, Ofd1, Opalin, Otop2, Otop3, Otos, Otx2, Padi3, Pag1, Palld, Pan3, Paqr3, Parp14, Pax2, Pax3, Pbx1, Pcdh8, Pcdha9, Pcdhac1, Pcna, Pdcl2, Pde11a, Pde4a,
Pde4d, Pdha2, Pdhx, Pdyn, Pgk2, Phf7, Pmch, Pnpla1, Poc1b, Pole2, Pomgnt1, Pou3f4, Pou4f3, Pphln1, Ppp1r17, Ppp6r1, Prkar1a, Prmt7, Prn, Prnd, Prodh2, Prr35, Prr9, Psmd6, Ptch1,
Ptger2, Ptgr3, Pth, Ptpn3, Ptprf, Pttg1, Pyroxd1, Qki, Qrfpr, Qrfprl, Rab43, Rad17, Raf1, Rara, Rbfox1, Rbm46, Rgs5, Rilp, Rims1, Rit2, Rnf111, Rnf24, Robo4, Rpl10l, Rpl36al,
Rpl7l1, Rprd2, Rps4x, Rragc, Rrm2, Rsph6a, Rtn1, Rusc1, Saa4, Sall3, Sash1, Sec24d, Selenof, Sema3e, Semg1, Sephs1, Septin9, Serpina10, Serpina11, Serpina7, Sgpp2, Sgtb, Sim1, Siva1, Six2,
Six6, Slc14a1, Slc17a6, Slc19a2, Slc22a15, Slc22a6, Slc2a2, Slc32a1, Slc38a6, Slc39a12, Slc5a6, Slc67a2, Slco6c1, Slco6d1, Slitrk6, Smg1, Smim19, Smpd1, Sncb, Snx27, Socs2, Sohlh1, Sorbs2, Sox10, Sox6,
Spaca1, Spaca4, Spaca7, Spag9, Spata16, Spata3, Spata31d1a, Spata31d1b, Spata31d1c, Spata31d1d, Spem1, Spire2, Spmip9, Spocd1, Sppl2c, Srp14, Srp72, Stag2, Stk35, Stmn1, Stt3a, Suclg2, Svs3a, Svs3b, Syce1l,
Syn2, Syne2, Syngr4, Synrg, Taf1d, Tas2r120, Tas2r136, Tbc1d1, Tbc1d21, Tbl2, Tbpl1, Tbr1, Tdp1, Tectb, Tenm3, Tep1, Tex44, Tex46, Tex55, Tfap2c, Tgif2, Tia1, Timm21, Tiparp, Tktl2,
Tmc4, Tmem131, Tmem207, Tmem219, Tmigd1, Tmprss11f, Tmprss3, Tpr, Trim34a, Trim34b, Trim6, Trip11, Trmt10b, Trpm7, Tsc1, Ttc3, Tuba3a, Twf1, Ube2e2, Ube2h, Ube2v2, Ubr4, Umod, Unc13b, Unc93a,
Unc93a2, Uncx, Uqcrb, Usp28, Usp32, Usp48, Usp8, Utp18, Wdr44, Wdr5b, Wnt2, Wwc1, Xkr7, Xpa, Xxylt1, Yap1, Yipf3, Yipf4, Zdbf2, Zdhhc16, Zdhhc3, Zdhhc7, Zfp335, Zfp608, Zfp91,
Zfr, Zfy1, Zfy2, Zic1, Zic2, Zic3, Zic4, Zic5, Zmym6, Znrf4, Zp2, Zpbp, Zzz3
